15355895-Table2c
Homo sapiens, Harmonizome dataset GeneSigDB Published Gene Signatures

Study: PMID:15355895
Link: http://genesigdb.org/genesigdb/signaturedetail.jsp?signatureId=15355895-Table2c
Set type: PubMedID
Association: gene-PubMedID associations by PubMedID of publication reporting gene signature
Measurement: association by data aggregation

Genes (7):
CASP2 DEDD DUSP10 FOXO3 HDAC1 IER3 MAPK14
